protein localization to axon
Rattus norvegicus, Gene Ontology annotations

A process in which a protein is transported to or maintained in a location within an axon.

Identifier: GO:0099612
Parent terms: is a intracellular protein localization
Child terms with annotated genes: protein localization to paranode region of axon (5); protein localization to juxtaparanode region of axon (5)
Aspect: biological process
Evidence codes: IMP mutant phenotype; ISO sequence orthology; ISS sequence or structural similarity

Genes annotated directly (5):
- Ank3 (ankyrin 3): acts upstream of or within, ISO | involved in, IMP (occurs in hippocampal neuron) PMID:25950943; IMP PMID:27098687
- Copa (coat protein complex I subunit alpha): acts upstream of or within, ISO
- Cope (coat protein complex I subunit epsilon): acts upstream of or within, ISO
- Prickle2 (prickle planar cell polarity protein 2): involved in, ISS; ISO
- Trim46 (tripartite motif-containing 46): acts upstream of or within, ISO

Further genes annotated to more specific terms (7):
- Cntn2 (contactin 2)
- Cntnap1 (contactin associated protein 1)
- Cntnap2 (contactin associated protein 2)
- Epb41l3 (erythrocyte membrane protein band 4.1-like 3)
- Mal (mal, T-cell differentiation protein)
- Nfasc (neurofascin)
- Ugt8 (UDP glycosyltransferase 8)
